Organism: Homo sapiens
Source: miEAA, GO Annotations mature

microRNAs (1):
- hsa-miR-146a-5p

microRNA set: positive regulation of apoptotic process in bone marrow cell (GO:0120132)
